Organism: Homo sapiens
Source: Harmonizome
Sets of genes/proteins extracted from pathway figures in research publications using optical character recognition, updated for 2024

## PMC3184062__F9
Scheme for poly(I:C)-induced apoptotic signaling pathway in high TLR3-expressing NB cells (left panel), but not low TLR3-expressing NB cells (right panel) (Pathway Figure Optical Character Recognition, )
Genes: HP, IRF3, TLR3

## PMC3165799__F1
Schematic diagram of the ER stress response (Pathway Figure Optical Character Recognition, )
Genes: ATF4, ATF6, EIF2A, RHEB, TSC1

## PMC3117879__F2
Implications of Relationships between Human Diseases and Metabolic Subpathways (Pathway Figure Optical Character Recognition, )
Genes: PAH, TERT, TRA

## PMC2942073__F1
Genetics of Psychosis in Alzheimer Disease: A Review (Pathway Figure Optical Character Recognition, )
Genes: APOE, CHRNA7, COMT, NRG1, SORL1

## PMC3135646__F1
P53 pathway in development, cancer, and reprogramming (Pathway Figure Optical Character Recognition, )
Genes: ATM, ATR, BAX, BMI1, MDM2, MYC

## PMC2875805__F10
Cartoon illustrates genomic and nongenomic actions of VDR signaling in inhibition of human CYP7A1 gene transcription in human hepatocytes (Pathway Figure Optical Character Recognition, )
Genes: NCOR1, RXRA, SRC, VDR

## PMC2864389__F1
PI3K/AKT signaling pathway (Pathway Figure Optical Character Recognition, )
Genes: BAD, FOXO4, MDM2, PI3, TSC2

## PMC2698768__F9
Model of CD28 signaling pathways initiated by the distal and proximal motifs (Pathway Figure Optical Character Recognition, )
Genes: CD28, GSK3B, PDK1

## PMC2790217__F17
Akt regulates growth by phosphorylating and inhibiting the TSC1-TSC2 complex in drosophila (Pathway Figure Optical Character Recognition, )
Genes: MTOR, PTEN, TSC1, TSC2

## PMC3016978__F6
Model for a meiotic gene regulatory cascade initiated by inactivation of a pathway that promotes turnover of meiotic transcripts produced in vegetatively growing cells (Pathway Figure Optical Character Recognition, )
Genes: FBP1, MEI4, REC8, TRO

## PMC2904914__F1
Glial cell line-derived neurotrophic factor can signal through activation of Src kinases in SSCs (Pathway Figure Optical Character Recognition, )
Genes: GDNF, LYN, RET, SRC

## PMC2762604__F11
Proteomic and Phospho-Proteomic Profile of Human Platelets in Basal, Resting State: Insights into Integrin Signaling (Pathway Figure Optical Character Recognition, )
Genes: BTD, PDPK1, PPIA, SRC

## PMC3191051__F9
Model for TGFB1-mediated signaling to the miR143/145 regulatory region (Pathway Figure Optical Character Recognition, )
Genes: MYOCD, SMAD2, SMAD4, SRF, TGFB1

## PMC2704251__F1
Porphyromonas gingivalis-Host Interactions: Open War or Intelligent Guerilla Tactics? (Pathway Figure Optical Character Recognition, )
Genes: CXCR4, MYD88, TIRAP, TLR1, TLR2

## PMC2871322__F1
Schematic of central regulation of body fluid regulation in response to acute changes in sodium and volume (Pathway Figure Optical Character Recognition, )
Genes: AVP, LPO, NTS, SON

## PMC3106121__F1
Phosphodiesterases and Cardiac cGMP: Evolving Roles and Controversies (Pathway Figure Optical Character Recognition, )
Genes: GATA4, RGS2, RGS4, TRPC6

## PMC3004747__F1
Fucose is on the TRAIL of colon cancer (Pathway Figure Optical Character Recognition, )
Genes: EGF, FUT8, LRP1, POFUT1, POFUT2

## PMC2928711__F9
Leptin upregulates VEGF in breast cancer via canonic and non-canonical signaling pathways and NFKB/HIF-1A activation (Pathway Figure Optical Character Recognition, )
Genes: AKT1, HIF1A, JAK2, SP1, STAT3

## PMC3159114__F1
Modulation of cellular reactive oxygen species (ROS) (Pathway Figure Optical Character Recognition, )
Genes: GPX1, NOX4, PRX

## PMC2728144__F6
Schematic diagram depicting our findings on the post-transcriptional regulation of CXCR4 in MCF7-HER2 cells as a result of estrogen and HER2 cross-talk and the involvement of activated PI3K and MAPK pathways and TSC2 (tuberin) (Pathway Figure Optical Character Recognition, )
Genes: CXCR4, EIF4E, MTOR, PI3, TSC2

## PMC2729995__F1
Apoptosis and the main anti-apoptotic molecules: Binding of death receptors (Fas, TNF-R, TRAIL-R) to their ligands (Fas-L, TNF, TRAIL) initiates the extrinsic apoptotic pathway (Pathway Figure Optical Character Recognition, )
Genes: BCL2, BID, FADD, TNF, TRADD

## PMC2756316__F5
Proposed model for the interaction between PyVmT and IR or IGF-IR (Pathway Figure Optical Character Recognition, )
Genes: GRB2, PLCG1, SRC

## PMC2872497__F4
Epigenetically reprogramming metastatic tumor cells with an embryonic microenvironment (Pathway Figure Optical Character Recognition, )
Genes: NODAL, SMAD2, SMAD3, SMAD4

## PMC2819049__F3
Different components of shelterin are dedicated to different aspects of the end-protection problem (Pathway Figure Optical Character Recognition, )
Genes: ATM, ATR, POT1

## PMC2915454__F4
Pathways underlying absorption of cholesterol from the intestinal lumen and its delivery to the liver (Pathway Figure Optical Character Recognition, )
Genes: ABCG5, ABCG8, ACAT2, MTTP, NPC1L1

## PMC2838317__F8
Differences between TRAIL- and AD5-10-induced signaling pathways (Pathway Figure Optical Character Recognition, )
Genes: BID, ENDOG, FADD

## PMC2999931__F2
Postsqualene cholesterol synthetic pathway (Pathway Figure Optical Character Recognition, )
Genes: DHCR24, DHCR7, EBP, HSD17B7, LBR, SC5D

## PMC2818238__F1
Heteromerization of dopamine D2 receptors with dopamine D1 or D5 receptors generates intracellular calcium signaling by different mechanisms (Pathway Figure Optical Character Recognition, )
Genes: CA4, CAT, PC

## PMC2810291__F6
Endonuclein functions (Pathway Figure Optical Character Recognition, )
Genes: ACE, RHOA, SSB, STAT3

## PMC2703803__F1
The Heme Biosynthetic Pathway of the Obligate Wolbachia Endosymbiont of Brugia malayi as a Potential Anti-filarial Drug Target (Pathway Figure Optical Character Recognition, )
Genes: ALAD, CPO, UROD, UROS


Collection: PFOCR Pathway Figure Associations 2024
